# RAVE complex

Organism: Bos taurus
Source: Gene Ontology annotations
Aspect: cellular component
Evidence codes: IBA biological aspect of ancestor

A multisubunit complex that in Saccharomyces is composed of three subunits, Rav1p, Rav2p and Skp1p. Acts transiently to catalyze assembly of cytoplasmic V1, with membrane embedded V0 to form the V-ATPase holoenzyme.

Genes annotated directly (2):
- DMXL1 (Dmx like 1): part of, IBA
- ROGDI (rogdi atypical leucine zipper): part of, IBA

Identifier: GO:0043291
Parent terms: is a protein-containing complex; part of cytoplasm
